PMC6713719-Table 1.docx-1-NR5A2 NR5A2
Homo sapiens, Enrichr library Rummagene transcription factors

Study: PMC6713719
Set type: gene sets mined from supplementary tables of open-access papers
Resource: https://rummagene.com/

Genes (10):
SDC1, SLC38A2, SMAP1, SON, TBX5, TFAP2C, TMOD1, TRIM2, XRN1, ZMYND11
